Double Outlet Right Ventricle
Homo sapiens, Enrichr library GeDiPNet 2023

Set type: genes associated with a disease
Resource: http://gedipnet.bicnirrh.res.in/

Genes (29):
TBX2, ARID1A, CRELD1, SEMA3E, WASHC5, PEX19, CHD7, YES1, TBX1, UBE2A, TBC1D24, PAH, ZFPM2, NKX2-6, TRAF7, ZFPM2-AS1, TMEM94, NR2F2, CERS1, NKX2-5, GATA4, GATA5, MMP14, MMP2, LRRC56,
GATA6, GDF1, PKD1L1, CFC1
